Organism: Homo sapiens
Source: ChEA3, ARCHS4 co-expression library
Content: the 300 genes whose expression follows the factor's most closely across public RNA-seq samples

Co-expressed genes (300):
NREP, TUBA1A, TMEM35A, FOXP2, TUBB2B, CRMP1, NOVA1, DPYSL5, PKIA, PEG10, TUBB3, SLC17A6, INA, ST8SIA2, CACNA2D1, MLLT11, SBK1, GNG2, FNBP1L, GDAP1L1, UCHL1, EBF3, NCAM1, DPYSL3, RBFOX2,
ATAT1, TTC3, ELAVL2, NSG2, MAP6, GPC2, GSTA4, EIF4EBP2P3, TFAP2B, RUFY3, RGMB, MATCAP1, CEP170, EBF1, TUBB2A, CELF3, SEPTIN3, PHF21B, MAP2, TAGLN3, TMEFF2, GNG3, STMN4, AUTS2, GAP43,
MAPK8, JPT1, MAGED4B, RTN1, DPYSL4, REEP1, NKAIN1, STMN2, TRIM67, BLCAP, ASXL3, FZD3, RUNX1T1, MSANTD3-TMEFF1, BAZ2B, KLHL1, SCRT2, MYT1, DCC, PTPRD, KIDINS220, CELF5, BASP1, TMEFF1, MAP1B,
THSD7A, PLPPR3, UBE2E3, NDN, ZFHX4, CCNI, TMSB15A, POU3F2, TERF2IP, KIF5C, MARCKSL1, NSG1, STMN1, ACTL6B, DRAXIN, ELAVL3, CDK5R1, RAB3C, FEZ1, H3-3A, MACROH2A2, GREB1L, POU3F4, ROBO1, DCLK2,
TCAF1, SOX11, APC2, CALB2, CNTFR, MVB12B, PCDHB2, ELAVL4, SCN3A, PBX1, KLHL13, KIAA0408, PIK3R3, GRIA4, CNTN2, ZNF618, KLC1, KIF3C, KIF21B, PGM2L1, CLASP2, HCN3, KIF1B, CSMD3, TRIB2,
IGLON5, BEX1, ZC2HC1A, CCDC184, ZNF608, SMIM18, PAK5, DGCR5, POU4F1, HDAC2, CTNNA2, CXADR, CNIH2, ADGRL3, MAPT, STOX2, XPR1, ABI2, EBF2, MORN4, TMEM178B, MAPK10, RGS17, PPFIA2, PCDHGB6,
SCN3B, MPHOSPH8, NMNAT2, DDAH2, ARK2C, ATCAY, GFRA1, MTCL3, CSRNP3, WSB1, GDI1, PLPPR2, LRRC55, HSDL1, FAM171A2, ZNF532, PAK3, YWHAQ, PNMA1, MAGED4, ACVR2A, NGRN, CELSR3, TCEAL7, ENO2,
GPM6A, DNER, OR5G4P, CDH2, MEX3A, DACH1, ZNF536, MAGED1, VANGL2, ARHGAP33, CCDC112, PTPRG, IGFBPL1, GLRA2, SAMD14, ZNF423, NHLH2, TRIM36, DYNC1I2, SOBP, CELF4, POU3F3, HMGCR, CD200, ACTG1,
DISP3, ATP9A, IRX1, LMX1B, NRCAM, MCM2, NBEA, ZNF521, MYEF2, KHDRBS2, INSM1, KIFAP3, PPM1AP1, SLITRK1, GRIN2D, CACNG7, POU4F2, BRINP1, GSK3B, ROBO3, CHL1, GTF2IP1, RALGPS1, KIAA1549, DCLK1,
KDM5B, ADGRA1, LMO1, ZFHX2, KLHL35, BEND5, LY6H, KIF3A, RALYL, KIF21A, TMEM169, FIGN, NEGR1, GET1, NOVA2, HS3ST5, ANKRD13B, TRIM2, CHRNA4, AFF2, PGAP1, FAXC, PAFAH1B3, RPSAP37, TMEM121B,
SVBP, MAGI2, PCBP4, SERTAD4, BRSK2, SRRM4, LGI2, TUBB, CELF6, ANK3, ZMIZ1, MTX3, SSBP3, ZCCHC12, LHX1, KALRN, TSHZ2, B3GALNT2P1, TIA1, ZNF300, RCN2, ATL1, ARMCX7P, PCDH10, CXXC4,
EPHB2, DAAM1, ANO8, CRACD, PPM1L, NEXMIF, DRC5, WDR47, APLP1, SCRT1, LIN7A, PPP1R9A, CASK, TLX3, TENM1, GDAP1, NDUFB4P3, BEX4, SLC35E2B, CD24, RCOR2, DTX3, JAKMIP2, EIF4G2, PTPRO

Transcription factor: PBX3 (PBX homeobox 3)
